# xiap

Organism: Homo sapiens
Source: Harmonizome dataset GeneRIF Biological Term Annotations
Set type: biological term
Association: gene-biological term associations from literature-supported statements describing functions of genes
Measurement: association by literature curation

X-linked inhibitor of apoptosis, E3 ubiquitin protein ligase. This gene encodes a protein that belongs to a family of apoptotic suppressor proteins. Members of this family share a conserved motif termed, baculovirus IAP repeat, which is necessary for their anti-apoptotic function. This protein functions through binding to tumor necrosis factor receptor-associated factors TRAF1 and TRAF2 and inhibits apoptosis induced by menadione, a potent inducer of free radicals, and interleukin 1-beta converting enzyme. This protein also inhibits at least two members of the caspase family of cell-death proteases, caspase-3 and caspase-7. Mutations in this gene are the cause of X-linked lymphoproliferative syndrome. Alternate splicing results in multiple transcript variants. Pseudogenes of this gene are found on chromosomes 2 and 11.[provided by RefSeq, Feb 2011] (NCBI Entrez Gene Database, 331)

Genes (113):
- ACVR1C (activin A receptor type 1C)
- AKT1 (AKT serine/threonine kinase 1)
- AKT2 (AKT serine/threonine kinase 2)
- ARHGDIA (Rho GDP dissociation inhibitor alpha)
- AXL (AXL receptor tyrosine kinase)
- BAK1 (BCL2 antagonist/killer 1)
- BAX (BCL2 associated X, apoptosis regulator)
- BCL2 (BCL2 apoptosis regulator)
- BCL2L1 (BCL2 like 1)
- BIRC2 (baculoviral IAP repeat containing 2)
- BIRC3 (baculoviral IAP repeat containing 3)
- BIRC5 (baculoviral IAP repeat containing 5)
- BMP2 (bone morphogenetic protein 2)
- BMPR2 (bone morphogenetic protein receptor type 2)
- C19orf33 (chromosome 19 open reading frame 33)
- CAPNS1 (calpain small subunit 1)
- CASP2 (caspase 2)
- CASP3 (caspase 3)
- CASP6 (caspase 6)
- CASP7 (caspase 7)
- CASP8 (caspase 8)
- CASP9 (caspase 9)
- CCND1 (cyclin D1)
- CCS (copper chaperone for superoxide dismutase)
- CD40LG (CD40 ligand)
- CDK1 (cyclin dependent kinase 1)
- CFLAR (CASP8 and FADD like apoptosis regulator)
- CHEK1 (checkpoint kinase 1)
- CHRNA7 (cholinergic receptor nicotinic alpha 7 subunit)
- COMMD1 (copper metabolism domain containing 1)
- CRYAB (crystallin alpha B)
- CSE1L (chromosome segregation 1 like)
- CYCS (cytochrome c, somatic)
- DIABLO (diablo IAP-binding mitochondrial protein)
- DKC1 (dyskerin pseudouridine synthase 1)
- ELAVL1 (ELAV like RNA binding protein 1)
- EZR (ezrin)
- FAS (Fas cell surface death receptor)
- FASLG (Fas ligand)
- GDF5 (growth differentiation factor 5)
- GSK3B (glycogen synthase kinase 3 beta)
- GZMM (granzyme M)
- HAX1 (HCLS1 associated protein X-1)
- HGF (hepatocyte growth factor)
- HNRNPA1 (heterogeneous nuclear ribonucleoprotein A1)
- HNRNPC (heterogeneous nuclear ribonucleoprotein C)
- HTRA1 (HtrA serine peptidase 1)
- HTRA2 (HtrA serine peptidase 2)
- IFNB1 (interferon beta 1)
- IKBKE (inhibitor of nuclear factor kappa B kinase subunit epsilon)
- ILF2 (interleukin enhancer binding factor 2)
- INPP5D (inositol polyphosphate-5-phosphatase D)
- JUN (Jun proto-oncogene, AP-1 transcription factor subunit)
- KPNA2 (karyopherin subunit alpha 2)
- LAMTOR5 (late endosomal/lysosomal adaptor, MAPK and MTOR activator 5)
- LGALS3 (galectin 3)
- MAP3K2 (mitogen-activated protein kinase kinase kinase 2)
- MAPK1 (mitogen-activated protein kinase 1)
- MAPK14 (mitogen-activated protein kinase 14)
- MAPK3 (mitogen-activated protein kinase 3)
- MAPK8 (mitogen-activated protein kinase 8)
- MAPK9 (mitogen-activated protein kinase 9)
- MCL1 (MCL1 apoptosis regulator, BCL2 family member)
- MDM2 (MDM2 proto-oncogene)
- MET (MET proto-oncogene, receptor tyrosine kinase)
- MIR130A (microRNA 130a)
- MIR200C (microRNA 200c)
- MIR23A (microRNA 23a)
- MIR4782 (microRNA 4782)
- MUC1 (mucin 1, cell surface associated)
- NBN (nibrin)
- NEDD8 (NEDD8 ubiquitin like modifier)
- NFKB1 (nuclear factor kappa B subunit 1)
- NOD1 (nucleotide binding oligomerization domain containing 1)
- NOD2 (nucleotide binding oligomerization domain containing 2)
- NUMB (NUMB endocytic adaptor protein)
- PDCD4 (programmed cell death 4)
- PEA15 (proliferation and apoptosis adaptor protein 15)
- PIK3CA (phosphatidylinositol-4,5-bisphosphate 3-kinase catalytic subunit alpha)
- PPARG (peroxisome proliferator activated receptor gamma)
- PPP2CA (protein phosphatase 2 catalytic subunit alpha)
- PRF1 (perforin 1)
- PTEN (phosphatase and tensin homolog)
- PXDN (peroxidasin)
- RAC1 (Rac family small GTPase 1)
- RAF1 (Raf-1 proto-oncogene, serine/threonine kinase)
- RELA (RELA proto-oncogene, NF-kB subunit)
- RHOA (ras homolog family member A)
- RIPK2 (receptor interacting serine/threonine kinase 2)
- S100P (S100 calcium binding protein P)
- SCARA3 (scavenger receptor class A member 3)
- SEPTIN4 (septin 4)
- SIAH1 (siah E3 ubiquitin protein ligase 1)
- SLC2A1 (solute carrier family 2 member 1)
- STAG2 (STAG2 cohesin complex component)
- STRADB (STE20 related adaptor beta)
- SYK (spleen associated tyrosine kinase)
- TGFB1 (transforming growth factor beta 1)
- TNF (tumor necrosis factor)
- TNFRSF10B (TNF receptor superfamily member 10b)
- TNFSF10 (TNF superfamily member 10)
- TP53 (tumor protein p53)
- TP63 (tumor protein p63)
- TPPP (tubulin polymerization promoting protein)
- TRIM32 (tripartite motif containing 32)
- UBC (ubiquitin C)
- UNC13D (unc-13 homolog D)
- USP14 (ubiquitin specific peptidase 14)
- USP8 (ubiquitin specific peptidase 8)
- XAF1 (XIAP associated factor 1)
- XIAP (X-linked inhibitor of apoptosis)
- ZBTB16 (zinc finger and BTB domain containing 16)
- ZFP36 (ZFP36 zinc finger CCCH-type)
